Organism: Homo sapiens
Source: GenCC gene-disease validity submissions

Genes (1):
- HK1 (hexokinase 1): moderate (autosomal dominant, Ambry Genetics); strong (autosomal dominant, Labcorp Genetics (formerly Invitae)) PMID:30778173; strong (autosomal dominant, G2P); strong (autosomal dominant, PanelApp Australia) PMID:7655856 PMID:12393545

Disease: neurodevelopmental disorder with visual defects and brain anomalies
Identifier: MONDO:0032807
